immunodeficiency 99
Rattus norvegicus, Rat Genome Database disease ontology annotations

A combined T cell and B cell immunodeficiency that is characterized by the onset of recurrent sinopulmonary infections in early childhood and that has material basis in homozygous mutation in the CTNNBL1 gene on chromosome 20q11.

Identifier: DOID:0061069
Synonyms: IMD99; immunodeficiency 99 with hypogammaglobulinemia and autoimmune cytopenias
Parent terms: is a autosomal recessive disease; is a combined T cell and B cell immunodeficiency
Evidence codes: ISO sequence orthology

Genes annotated directly (1):
- Ctnnbl1 (catenin, beta like 1): ISO from ClinVar; ISO from OMIM
